Organism: Mus musculus
Source: miEAA, NPInter mature

microRNAs (6):
- mmu-miR-10a-5p
- mmu-miR-10b-5p
- mmu-miR-1192
- mmu-miR-186-5p
- mmu-miR-339-5p
- mmu-miR-495-3p

microRNA set: NONMMUG019065
